Organism: Homo sapiens
Source: Enrichr library Enrichr Users Contributed Lists 2020
Set type: gene lists contributed by users
Resource: https://maayanlab.cloud/Enrichr

Genes (136):
GNE, LAMA5, TNFRSF10D, PRKAR1B, UBE2C, HBS1L, DKK1, ARIH2, NGDN, DNAH9, DBT, MED11, GBE1, NSUN5P2, ARID2, THOC6, SLC35F6, TMEM14EP, DTD2, CHAF1B, TIMM23, TRMT1L, RDH14, TBC1D22B, COL1A1,
ENDOD1, LEO1, TELO2, TOR4A, ATG9A, XTBD1, PPM1B, RUFY1, TBC1D4, MAEA, TMEM14C, SNX9, SMIM11, CREG1, RPIA, FNDC3B, IFIT3, NOM1, SERPINB4, LRSAM1, ATP6V0A2, GCSH, DCAF8, PPOX, LAMTOR5,
COA6, ANKZF1, ANTXR1, WTAP, DOCK7, TIMM23B, VPS37B, TRMT5, CCNDBP1, CRNKL1, DDI2, DHTKD1, PTGDS, CENPF, NUP50, MPV17, PDE6D, PARN, UBE4A, GALM, ACAA2, IMPA2, ALG2, EXOC8, RPP14,
DYNC2H1, PSME4, TRAPPC5, TMEM14B, TNFRSF10A, DSC1, AZGP1, MRPS23, PREX2, SNUPN, QRSL1, SEL1L, MRPL52, ACOX1, ISOC2, CNIH4, SERPINB3, NEO1, YME1L1, APOB, NDUFB8, ABCB6, GRN, OTUD7B, WRAP53,
CKS2, MRPL10, RBMS1, DNAJB6, SDF2, TMEM14DP, TNFRSF10C, ALKBH5, UBFD1, RNF114, PRKCA, TTC9C, BCL2L1, NDUFB5, TMA7B, AREG, ABI1, NLE1, GALNS, TMCO1, NSUN5, KRAS, PEX19, CRABP2, CD70,
BCAR3, HINT3, NDUFS7, TMA7, MTX2, HSPG2, DPH5, TRIM47, TNFRSF10B, RETSAT, ANKRD2

Gene list: DIGEsamples-WTvsCIA-CIC-CIConly proteins
